GO term: positive regulation of high-density lipoprotein particle assembly
Species: Sus scrofa
Database: Gene Ontology annotations
Description: Any process that increases the frequency, rate, or extent of high-density lipoprotein particle assembly. High-density lipoprotein particle assembly is the aggregation and arrangement of proteins and lipids to form a high-density lipoprotein particle.
Identifier: GO:0090108
Parent terms: is a positive regulation of protein-containing complex assembly; is a positive regulation of multicellular organismal process; is a regulation of high-density lipoprotein particle assembly
Regulates: positively regulates high-density lipoprotein particle assembly
Aspect: biological process
Evidence codes: IEA electronic annotation

Genes annotated directly (1):
- ABCA1 (ATP binding cassette subfamily A member 1): involved in, IEA
